Disease: Cerebral Angiitis
Species: Homo sapiens
Database: DisGeNET, all sources
UMLS: C0238051
Class: Disease or Syndrome

Score 0.1 to 0.3 (2):
- PNP (purine nucleoside phosphorylase)
- DOCK8 (dedicator of cytokinesis 8)

Score below 0.1, mostly text-mined (6):
CSF2, EMD, GCY, LAMC2, NEFL, TREX1
